GO term: negative regulation of bone mineralization
Species: Danio rerio
Database: Gene Ontology annotations
Description: Any process that stops, prevents, or reduces the frequency, rate or extent of bone mineralization.
Identifier: GO:0030502
Synonyms: down regulation of bone mineralization; down-regulation of bone mineralization; downregulation of bone mineralization
Parent terms: is a negative regulation of ossification; is a regulation of bone mineralization; is a negative regulation of biomineral tissue development
Regulates: negatively regulates bone mineralization
Child terms with annotated genes: negative regulation of bone mineralization involved in bone maturation (1)
Aspect: biological process
Evidence codes: IBA biological aspect of ancestor; IMP mutant phenotype

Genes annotated directly (2):
- ahsga (alpha 2-HS glycoprotein a): involved in, IBA
- fap (fibroblast activation protein, alpha): acts upstream of or within, IMP PMID:33053358

Further genes annotated to more specific terms (1):
rflnb
